# PC(22:4(7Z,10Z,13Z,16Z)/18:3(9Z,12Z,15Z))

Organism: Homo sapiens
Source: Harmonizome dataset HMDB Metabolites of Enzymes
Set type: metabolite
Association: protein-metabolite associations by manual literature curation
Measurement: association by literature curation

Genes (77):
ABCB4, APOA5, ARFGAP1, ATP10A, ATP10B, ATP10D, ATP11A, ATP11B, ATP11C, ATP8A1, ATP8A2, ATP8B1, ATP8B2, ATP8B3, ATP8B4, ATP9A, BDH1, CEPT1, CHKA, CHPT1, CLC, LCAT, LPCAT1, LPCAT2, LPCAT3,
LRAT, LYPLA1, LYPLA2, MOGAT2, PCTP, PCYT1A, PCYT1B, PEBP1, PEBP4, PEMT, PITPNA, PITPNB, PITPNM1, PITPNM2, PITPNM3, PLA2G10, PLA2G12A, PLA2G12B, PLA2G15, PLA2G1B, PLA2G2A, PLA2G2C, PLA2G2D, PLA2G2E, PLA2G2F,
PLA2G3, PLA2G4A, PLA2G4B, PLA2G4C, PLA2G4D, PLA2G4E, PLA2G4F, PLA2G5, PLA2G6, PLB1, PLCD3, PLD1, PLD2, PLD3, PLD4, PLD6, PLSCR1, PLSCR2, PLSCR3, PLSCR4, PLSCR5, PLTP, PNPLA6, PTDSS1, SCGB1A1,
SGMS1, SGMS2

Link: http://www.hmdb.ca/metabolites/HMDB08633
